Uridine phosphorylase (UPP)
Therapeutic Target Database, literature-reported target

Gene: UPP1; UPP2
Synonyms: UrdPase; UPase
Class: Pentosyltransferase
Function: Catalyzes the reversible phosphorylytic cleavage ofuridine and deoxyuridine to uracil and ribose- or deoxyribose-1- phosphate. The produced molecules are then utilized as carbon and energy sources or in the rescue of pyrimidine bases for nucleotide synthesis.

Drugs by highest clinical status
Investigative: TK-112690 (modulator)
